# beak formation

Organism: Gallus gallus
Source: Gene Ontology annotations
Aspect: biological process
Evidence codes: IMP mutant phenotype

The process that gives rise to the beak. This process pertains to the initial formation of a structure from unspecified parts. The avian beak is an external anatomical structure, in the head region, that is adapted for feeding self and young, catching prey, probing, etc. It encompasses, but is not restricted to, the maxilla, mandible, maxillary rhamphotheca, mandibular rhamphotheca, nostril, nasal fossa, nasal bones, egg tooth and rictus.

Genes annotated directly (1):
- BMP4 (bone morphogenetic protein 4): involved in, IMP PMID:15353803

Identifier: GO:0071730
Parent terms: is a anatomical structure formation involved in morphogenesis; part of beak morphogenesis
